Organism: Homo sapiens
Source: miEAA, MNDR precursor

microRNAs (509):
hsa-mir-135a-2, hsa-mir-19b-2, hsa-mir-124-1, hsa-mir-548a-3, hsa-let-7c, hsa-mir-668, hsa-mir-34a, hsa-mir-384, hsa-mir-125a, hsa-mir-10a, hsa-mir-221, hsa-mir-1296, hsa-mir-1249, hsa-mir-378d-2, hsa-mir-527, hsa-mir-10b, hsa-mir-1285-1, hsa-mir-516a-1, hsa-mir-125b-2, hsa-mir-376b, hsa-mir-103b-1, hsa-mir-103a-2, hsa-mir-331, hsa-mir-345, hsa-mir-302d,
hsa-let-7e, hsa-mir-520e, hsa-mir-542, hsa-mir-320b-2, hsa-mir-296, hsa-mir-147b, hsa-mir-30a, hsa-mir-138-2, hsa-mir-552, hsa-mir-744, hsa-mir-1233-1, hsa-mir-15a, hsa-mir-30c-1, hsa-mir-519c, hsa-mir-583, hsa-mir-181b-1, hsa-mir-139, hsa-mir-142, hsa-let-7g, hsa-mir-302c, hsa-mir-196a-2, hsa-mir-1302-1, hsa-mir-1179, hsa-mir-933, hsa-mir-106a,
hsa-mir-520a, hsa-let-7a-3, hsa-mir-2110, hsa-mir-590, hsa-mir-130b, hsa-mir-200a, hsa-mir-95, hsa-mir-569, hsa-mir-148a, hsa-mir-7-2, hsa-mir-1207, hsa-mir-518a-2, hsa-let-7a-1, hsa-mir-518f, hsa-mir-186, hsa-mir-342, hsa-mir-193b, hsa-mir-1469, hsa-mir-144, hsa-mir-3130-1, hsa-mir-1233-2, hsa-mir-376c, hsa-mir-124-3, hsa-mir-873, hsa-mir-376a-1,
hsa-mir-449b, hsa-mir-302a, hsa-mir-1301, hsa-mir-134, hsa-mir-423, hsa-mir-574, hsa-mir-500b, hsa-mir-1909, hsa-mir-513a-1, hsa-mir-190a, hsa-mir-339, hsa-mir-378e, hsa-mir-32, hsa-mir-509-1, hsa-mir-652, hsa-mir-3940, hsa-mir-24-2, hsa-mir-941-4, hsa-mir-490, hsa-mir-210, hsa-mir-98, hsa-mir-103b-2, hsa-mir-103a-1, hsa-mir-570, hsa-mir-524,
hsa-mir-22, hsa-mir-608, hsa-mir-148b, hsa-mir-658, hsa-mir-1286, hsa-mir-16-1, hsa-mir-548c, hsa-mir-944, hsa-mir-584, hsa-mir-509-3, hsa-mir-642a, hsa-mir-520d, hsa-mir-637, hsa-mir-648, hsa-mir-521-1, hsa-mir-454, hsa-mir-376a-2, hsa-mir-15b, hsa-mir-377, hsa-mir-501, hsa-mir-192, hsa-mir-302b, hsa-mir-1245a, hsa-mir-514a-3, hsa-mir-381,
hsa-mir-374a, hsa-mir-194-1, hsa-mir-508, hsa-mir-3151, hsa-mir-1-1, hsa-mir-561, hsa-mir-488, hsa-mir-33b, hsa-mir-526a-2, hsa-mir-136, hsa-mir-30c-2, hsa-mir-363, hsa-mir-101-1, hsa-mir-92b, hsa-mir-3196, hsa-mir-1293, hsa-mir-521-2, hsa-mir-181a-2, hsa-mir-760, hsa-mir-599, hsa-mir-544a, hsa-mir-107, hsa-mir-655, hsa-mir-1302-8, hsa-mir-598,
hsa-mir-1273c, hsa-mir-325, hsa-mir-410, hsa-mir-101-2, hsa-mir-379, hsa-mir-1322, hsa-mir-23a, hsa-mir-1266, hsa-mir-1-2, hsa-mir-596, hsa-mir-92a-1, hsa-mir-153-1, hsa-mir-340, hsa-mir-503, hsa-mir-29b-2, hsa-mir-514a-2, hsa-mir-449c, hsa-mir-532, hsa-mir-200b, hsa-mir-1299, hsa-mir-514a-1, hsa-mir-29b-1, hsa-mir-153-2, hsa-mir-498, hsa-mir-941-3,
hsa-mir-378a, hsa-mir-9-3, hsa-mir-595, hsa-mir-647, hsa-mir-450b, hsa-mir-135a-1, hsa-mir-208a, hsa-mir-550b-1, hsa-mir-519e, hsa-mir-147a, hsa-mir-485, hsa-mir-1228, hsa-mir-3179-3, hsa-mir-3179-2, hsa-mir-320a, hsa-mir-513b, hsa-mir-329-1, hsa-mir-675, hsa-mir-663b, hsa-mir-3130-2, hsa-mir-216a, hsa-mir-550a-2, hsa-mir-1323, hsa-mir-518c, hsa-let-7b,
hsa-mir-567, hsa-mir-299, hsa-mir-105-2, hsa-mir-1183, hsa-mir-513a-2, hsa-mir-337, hsa-mir-190b, hsa-mir-328, hsa-mir-125b-1, hsa-mir-223, hsa-mir-424, hsa-mir-657, hsa-mir-26a-2, hsa-mir-610, hsa-mir-182, hsa-mir-1915, hsa-mir-433, hsa-mir-449a, hsa-mir-601, hsa-mir-520c, hsa-mir-205, hsa-mir-548a-2, hsa-mir-145, hsa-mir-942, hsa-mir-378d-1,
hsa-mir-212, hsa-mir-519a-1, hsa-mir-718, hsa-mir-99a, hsa-mir-129-2, hsa-mir-184, hsa-let-7f-2, hsa-mir-150, hsa-mir-378h, hsa-mir-518b, hsa-mir-646, hsa-mir-522, hsa-mir-214, hsa-mir-16-2, hsa-mir-320b-1, hsa-mir-370, hsa-mir-431, hsa-mir-448, hsa-mir-605, hsa-mir-520h, hsa-let-7a-2, hsa-mir-34c, hsa-mir-185, hsa-mir-187, hsa-mir-564,
hsa-mir-3179-1, hsa-mir-361, hsa-mir-517a, hsa-mir-519a-2, hsa-mir-1302-4, hsa-mir-450a-1, hsa-mir-378c, hsa-mir-138-1, hsa-mir-27b, hsa-mir-510, hsa-mir-2861, hsa-mir-640, hsa-mir-128-2, hsa-mir-26b, hsa-mir-365b, hsa-mir-372, hsa-mir-378b, hsa-mir-320d-2, hsa-mir-421, hsa-mir-660, hsa-mir-301b, hsa-mir-141, hsa-mir-614, hsa-mir-422a, hsa-mir-132,
hsa-mir-301a, hsa-mir-1202, hsa-mir-133a-2, hsa-mir-362, hsa-mir-181a-1, hsa-mir-1181, hsa-mir-302e, hsa-mir-4306, hsa-mir-520g, hsa-mir-1285-2, hsa-mir-612, hsa-mir-2355, hsa-mir-617, hsa-mir-320d-1, hsa-mir-204, hsa-mir-1305, hsa-mir-571, hsa-mir-143, hsa-mir-92a-2, hsa-mir-19b-1, hsa-mir-633, hsa-mir-572, hsa-mir-505, hsa-mir-429, hsa-mir-202,
hsa-mir-323a, hsa-mir-7-1, hsa-mir-1256, hsa-mir-544b, hsa-mir-491, hsa-mir-154, hsa-mir-1258, hsa-mir-625, hsa-mir-411, hsa-mir-324, hsa-mir-526b, hsa-mir-506, hsa-mir-181b-2, hsa-mir-151a, hsa-mir-615, hsa-mir-493, hsa-let-7d, hsa-mir-487a, hsa-mir-100, hsa-mir-661, hsa-mir-25, hsa-mir-711, hsa-mir-1302-5, hsa-mir-365a, hsa-mir-507,
hsa-mir-3163, hsa-mir-378i, hsa-mir-450a-2, hsa-mir-519b, hsa-mir-1227, hsa-mir-708, hsa-mir-603, hsa-mir-96, hsa-mir-199b, hsa-mir-338, hsa-mir-346, hsa-mir-181d, hsa-mir-146b, hsa-mir-516b-2, hsa-mir-455, hsa-mir-425, hsa-mir-497, hsa-mir-4257, hsa-mir-30b, hsa-mir-451b, hsa-mir-19a, hsa-mir-375, hsa-mir-1260a, hsa-mir-515-2, hsa-mir-1827,
hsa-mir-371a, hsa-mir-20b, hsa-mir-149, hsa-mir-133a-1, hsa-mir-298, hsa-mir-130a, hsa-mir-502, hsa-mir-624, hsa-mir-367, hsa-mir-200c, hsa-mir-1224, hsa-mir-137, hsa-mir-3186, hsa-mir-767, hsa-mir-518e, hsa-mir-1229, hsa-let-7f-1, hsa-mir-1303, hsa-mir-520f, hsa-mir-518a-1, hsa-mir-320e, hsa-mir-29c, hsa-mir-140, hsa-mir-320c-2, hsa-mir-941-1,
hsa-mir-196a-1, hsa-mir-151b, hsa-mir-300, hsa-mir-382, hsa-mir-18b, hsa-mir-487b, hsa-mir-525, hsa-mir-330, hsa-mir-520b, hsa-mir-539, hsa-mir-9-1, hsa-mir-1290, hsa-mir-198, hsa-mir-642b, hsa-mir-499b, hsa-mir-127, hsa-mir-217, hsa-mir-26a-1, hsa-mir-7-3, hsa-mir-628, hsa-mir-451a, hsa-mir-197, hsa-mir-369, hsa-mir-224, hsa-mir-18a,
hsa-mir-1275, hsa-mir-432, hsa-mir-105-1, hsa-mir-636, hsa-mir-548b, hsa-mir-512-1, hsa-mir-489, hsa-mir-632, hsa-mir-373, hsa-mir-194-2, hsa-mir-30d, hsa-mir-378f, hsa-mir-1234, hsa-mir-329-2, hsa-mir-128-1, hsa-mir-513c, hsa-mir-616, hsa-mir-155, hsa-mir-374b, hsa-mir-523, hsa-mir-218-2, hsa-mir-495, hsa-mir-152, hsa-mir-548d-1, hsa-mir-874,
hsa-mir-591, hsa-mir-671, hsa-mir-509-2, hsa-mir-650, hsa-mir-135b, hsa-mir-378g, hsa-mir-548d-2, hsa-mir-383, hsa-mir-575, hsa-mir-1302-7, hsa-mir-499a, hsa-mir-199a-2, hsa-mir-512-2, hsa-mir-196b, hsa-mir-622, hsa-mir-126, hsa-mir-938, hsa-mir-922, hsa-mir-659, hsa-mir-1231, hsa-mir-3148, hsa-mir-663a, hsa-mir-1245b, hsa-mir-1302-3, hsa-mir-1297,
hsa-mir-33a, hsa-mir-548a-1, hsa-mir-484, hsa-mir-629, hsa-mir-297, hsa-mir-765, hsa-mir-885, hsa-mir-1271, hsa-mir-452, hsa-mir-1302-2, hsa-mir-208b, hsa-mir-550a-1, hsa-mir-550b-2, hsa-mir-21, hsa-mir-592, hsa-mir-526a-1, hsa-mir-302f, hsa-mir-758, hsa-mir-551a, hsa-mir-188, hsa-mir-557, hsa-mir-409, hsa-mir-34b, hsa-mir-28, hsa-mir-517c,
hsa-mir-621, hsa-mir-30e, hsa-mir-124-2, hsa-mir-211, hsa-mir-504, hsa-mir-183, hsa-mir-320c-1, hsa-mir-31, hsa-mir-492, hsa-mir-494, hsa-mir-1302-6, hsa-mir-216b, hsa-mir-218-1, hsa-mir-323b, hsa-mir-630, hsa-mir-23b, hsa-mir-602, hsa-mir-99b, hsa-mir-516a-2, hsa-mir-1471, hsa-mir-577, hsa-mir-500a, hsa-mir-93, hsa-mir-550a-3, hsa-mir-766,
hsa-mir-593, hsa-mir-195, hsa-mir-1246, hsa-mir-516b-1, hsa-mir-129-1, hsa-mir-191, hsa-mir-9-2, hsa-mir-638, hsa-mir-181c

microRNA set: Atopic dermatitis
